Organism: Homo sapiens
Source: TFLink, small-scale evidence

Targets (1):
- CGA (glycoprotein hormones, alpha polypeptide): inferred by curator [TRRUST]; PMID 29087512, 22446105

Transcription factor: DLX3 (distal-less homeobox 3)
